Organism: Homo sapiens
Source: ChEA3 tissue library, lung
Content: genes co-expressed with the factor in samples of this tissue

Co-expressed genes (300):
RAD51D MTO1 ZNF891 HINFP PDE6A RP11-307A17.2 SPRYD4 LRCH3 METTL2B EFCAB11 CEP43 RNFT2 CRYBB2P1 ZNF527 XPNPEP3 CATSPERG SLC35E3 SCAND2P PKD1L2 ZNF383 GABPB2 TAF8 LINC02210 RP11-111M22.2 ZNF506
METTL21A ALG11 HYKK ZNF200 PAAF1 ZKSCAN3 C15orf40 C2CD3 ZNF169 RPS6KA5 FAM221A ZNF445 ZNF8 C2orf81 INO80C RDH13 ACSF3 CATSPER2 CA5A CYB5R5 ZNF674 SFXN2 AGO3 CFAP54 KIR3DX1
CCDC150 NIBAN3 OPHN1 MAPKAPK5 TSSC2 ZBTB8B ASB3 ZNF557 SLC27A5 GPALPP1 MCF2L2 ZNF556 ORC6 MMS22L ZNF793 WDPCP PCDHA4 SLITRK5 ATP9B C4orf36 TCEANC2 NANOG MGAT4C KCNB1 ZNF26
KIF6 CYSLTR1 ZNF225 MED9 CCDC90B ACOT11 C5AR2 ORC4 TBCK ZNF519 TBC1D32 INTS6 ZNF788P ACBD7 RP11-308D16.2 TRIM73 ZNF850 YIPF4 EYS TCF23 CCDC122 HELB L2HGDH SFXN5 CTD-2554C21.2
CACNG8 KPNA5 FTO CMSS1 MORC4 RBM28 ZNF766 XRCC2 ZNF562 SLC28A2 AP1M1 TMEM212 SERPINA10 MTRFR ZNF713 ZNF780A C12orf60 SULT1B1 MYLK3 XKR4 CCDC125 RP11-10O17.1 GALR1 FAM241A KIN
FSIP2 ZNF483 HERC2P8 DPY19L2P2 SKINT1L TMC2 SPC25 UGGT2 ABRAXAS1 TMEM45A XKR9 ZNF670-ZNF695 ZNF280D METTL8 HERC2P5 SLC25A45 MORN3 ZNF426 ZNF814 ATXN3 ZBTB25 ZNF37BP MPV17L CHST12 NOPCHAP1
FRK C17orf75 LCLAT1 MPLKIP GRIN2B CCDC144A THAP6 NPFFR1 OPRD1 MIPOL1 TMEM236 SMYD4 KLHL33 CDH8 HTN1 FAM228B MYO15A BLOC1S6 LRRTM4 GTF2IP13 RP11-74M13.4 LRRC57 PACRGL FBXL20 VPS53
SLC60A2 WTIP FAM47E RGMA RP11-169L17.3 SHISA9 TRUB2 CHEK2 RP1L1 NEDD4 TBC1D8B TMEM192 NOL9 CYP3A5 GYG2P1 ATP6V0A2 SLC38A9 AC008565.1 ZNF493 GNRHR2 INTU KIAA1328 TMEM182 STOML1 GOSR1
RASEF ASPA ZNF765 UNC80 HNRNPA1P54 ZNF396 RP11-192H23.4 GSG1 FRRS1L NME7 PGM5P2 ADAMTSL3 CLN5 POTEC ZNF568 EFCAB6 RDH16 CFAP69 ZDHHC15 PLEKHD1 ERVW-1 A1BG ZC3H11D ADCY2 GTF2IP7
ODF2L BBS5 HAMP ZNF785 AC008072.1 GADL1 ZNF382 IGFL4 CHRNA7 NKAP ACSM2A RP1-76C18.1 LRIG2 ZNF471 GSTO2 FAM227A C3orf70 CCDC144BP SPATA6L NXNL2 CYB5R4 SRD5A1 ZSCAN30 RPAP2 KCNJ14
EFCAB3 ZNF665 PARP15 AC073333.1 C4BPB GLIPR1L2 TPH2 CFAP92 RILPL1 ZNF844 AL023806.1 SHPRH CCDC30 COX18 FBXO48 SLC4A8 DRAXIN IGHVII-30-43 LYRM4 STK3 CTC-281F24.3 GFOD2 SLCO1A2 CECR7 HEMK1
BCAS4 MAB21L3 RP11-153M7.3 SLC2A11 DNTTIP2 ELMOD3 PRDM15 FAM161A MRPS17P1 CES3 FBXO24 CFAP97D1 LDHAL6CP FGF13 SLC13A5 SHC4 OPRM1 ZNF546 ADAM32 KCNMB1 UGT8 CCDC169 TTC7B POU5F2 SRGAP1

Transcription factor: ZNF7 (zinc finger protein 7)
